LINC01061 (long independently transcribed non-coding RNA 1061)
Homo sapiens, LncTarD

Positively regulated targets (1):
- SEMA4D (semaphorin 4D): Cholangiocarcinoma, ceRNA(miR-612), cell proliferation(+);cell migration(+);apoptosis process(-); PMID 30967271
